DrugBank Drug Targets
Organism: Homo sapiens
Source: Harmonizome
Sets of proteins targeted by drugs by manual literature curation

GRIA2 (N,N'-[biphenyl-4,4'-diyldi(2R)propane-2,1-diyl]dimethanesulfonamide)
F2 ((3R)-8-(dioxidosulfanyl)-3-methyl-1,2,3,4-tetrahydroquinoline)
IGHG1 (2-(4-HYDROXY-3-NITROPHENYL)ACETIC ACID)
ADH1C (N-Formylpiperidine)
ADRB2, CYP2A6 (Formoterol)
F10, F2 (2-(5-CHLORO-2-THIENYL)-N-{(3S)-1-[(1S)-1-METHYL-2-MORPHOLIN-4-YL-2-OXOETHYL]-2-OXOPYRROLIDIN-3-YL}ETHENESULFONAMIDE)
MMP2 (SC-74020)
CHRFAM7A ((2E)-1-[(6-chloropyridin-3-yl)methyl]-N-nitroimidazolidin-2-imine; The E-isomer of imidacloprid. (Chemical Entities of Biological Interest Ontology, CHEBI_39168))
HDAC8 ((2E)-N-hydroxy-3-[1-methyl-4-(phenylacetyl)-1H-pyrrol-2-yl]prop-2-enamide)
F11 ((R)-1-(4-(4-(HYDROXYMETHYL)-1,3,2-DIOXABOROLAN-2-YL)PHENYL)GUANIDINE)
FKBP1A (L-709,587)
CRABP1 (N-(5,5,8,8-Tetramethyl-5,8-Dihydro-Naphthalen-2-Yl)-Terephthalamic Acid)
CHRNA2 (Atracurium; A diester compound consisting of pentane-1,5-diol with both hydroxyls bearing 3-[1-(3,4-dimethoxybenzyl)-6,7-dimethoxy-2-methyl-3,4-dihydroisoquinolinium-2(1H)-yl]propanoyl groups. (Chemical Entities of Biological Interest Ontology, CHEBI_2914))
NR5A1 ((2R)-3-{[{[(2S)-2,3-DIHYDROXYPROPYL]OXY}(HYDROXY)PHOSPHORYL]OXY}-2-[(9E)-HEXADEC-9-ENOYLOXY]PROPYL (9E)-OCTADEC-9-ENOATE)
TPSB2 (Amido Phenyl Pyruvic Acid)
HSP90AB1 ((5E)-14-CHLORO-15,17-DIHYDROXY-4,7,8,9,10,11-HEXAHYDRO-2-BENZOXACYCLOPENTADECINE-1,12(3H,13H)-DIONE)
PKIA, PRKACA ((1S)-2-(1H-INDOL-3-YL)-1-{[(5-ISOQUINOLIN-6-YLPYRIDIN-3-YL)OXY]METHYL}ETHYLAMINE)
F2 (3-(4-CHLOROPHENYL)-5-(METHYLTHIO)-4H-1,2,4-TRIAZOLE)
F2 (6-CARBAMIMIDOYL-2-[2-HYDROXY-5-(3-METHOXY-PHENYL)-INDAN-1-YL]-HEXANOIC ACID)
PRSS1 (Bis(5-Amidino-2-Benzimidazolyl)Methane Ketone)
HSP90AB1 ((5Z)-12-CHLORO-13,15-DIHYDROXY-4,7,8,9-TETRAHYDRO-2-BENZOXACYCLOTRIDECINE-1,10(3H,11H)-DIONE)
PLA2G2E ((2E)-1-[2-hydroxy-4-methoxy-5-(3-methylbut-2-en-1-yl)phenyl]-3-(4-hydroxyphenyl)prop-2-en-1-one)
AR (2-CHLORO-4-[(7R,7AS)-7-HYDROXY-1,3-DIOXOTETRAHYDRO-1H-PYRROLO[1,2-C]IMIDAZOL-2(3H)-YL]-3-METHYLBENZONITRILE)
MAOA (N-Methyl-N-Propargyl-3-(2,4-Dichlorophenoxy)Propylamine)
PRSS1 (Bis-Benzamidine)
CRH, NPY, SLC16A10 (Alpha-Aminoisobutyric Acid)
TOP1 (BNP 1350)
NOS3 (S,S'-(1,4-Phenylene-Bis(1,2-Ethanediyl))Bis-Isothiourea)
PLA2G2A ([3-(1-Benzyl-3-Carbamoylmethyl-2-Methyl-1h-Indol-5-Yloxy)-Propyl-]-Phosphonic Acid)
F11 (3-HYDROXYPROPYL 3-[({7-[AMINO(IMINO)METHYL]-1-NAPHTHYL}AMINO)CARBONYL]BENZENESULFONATE)
